Organism: Homo sapiens
Source: MSigDB 2026.2.Hs, Human Phenotype Ontology

Members (47):
- ABAT (4-aminobutyrate aminotransferase)
- AIP (AHR interacting HSP90 co-chaperone)
- CD274 (CD274 molecule)
- CDH23 (cadherin related 23)
- CDKN1B (cyclin dependent kinase inhibitor 1B)
- CDKN2B (cyclin dependent kinase inhibitor 2B)
- CREBBP (CREB binding lysine acetyltransferase)
- DNA2 (DNA replication helicase/nuclease 2)
- DOT1L (DOT1 like histone lysine methyltransferase)
- DSG1 (desmoglein 1)
- FANCI (FA complementation group I)
- GH1 (growth hormone 1)
- GLI2 (GLI family zinc finger 2)
- GNAQ (G protein subunit alpha q)
- GNAS (GNAS complex locus)
- GPR101 (G protein-coupled receptor 101)
- HPGD (15-hydroxyprostaglandin dehydrogenase)
- IGF1 (insulin like growth factor 1)
- IGFALS (insulin like growth factor binding protein acid labile subunit)
- KCNJ11 (potassium inwardly rectifying channel subfamily J member 11)
- KDM6A (lysine demethylase 6A)
- KMT2D (lysine methyltransferase 2D)
- MANF (mesencephalic astrocyte derived neurotrophic factor)
- MAP2K1 (mitogen-activated protein kinase kinase 1)
- MARS2 (methionyl-tRNA synthetase 2, mitochondrial)
- MAU2 (MAU2 sister chromatid cohesion factor)
- MEN1 (menin 1)
- MPV17 (mitochondrial inner membrane protein MPV17)
- NRAS (NRAS proto-oncogene, GTPase)
- OTX2 (orthodenticle homeobox 2)
- PDE11A (phosphodiesterase 11A)
- PMM2 (phosphomannomutase 2)
- PNPLA6 (patatin like domain 6, lysophospholipase)
- POU1F1 (POU class 1 homeobox 1)
- PRKAR1A (protein kinase cAMP-dependent type I regulatory subunit alpha)
- PROP1 (PROP paired-like homeobox 1)
- PTBP1 (polypyrimidine tract binding protein 1)
- RAP1B (RAP1B, member of RAS oncogene family)
- RNU4-2 (RNA, U4 small nuclear 2)
- RNU6ATAC (RNA, U6atac small nuclear)
- ROBO1 (roundabout guidance receptor 1)
- SLCO2A1 (solute carrier organic anion transporter family member 2A1)
- SNAPIN (SNAP associated protein)
- STAT5B (signal transducer and activator of transcription 5B)
- TMEM67 (transmembrane protein 67)
- TRA2B (transformer 2 beta homolog)
- ZRSR2 (zinc finger CCCH-type, RNA binding motif and serine/arginine rich 2)

Gene set: HP_ABNORMAL_CIRCULATING_GROWTH_HORMONE_CONCENTRATION
Abnormal circulating growth hormone concentration. Any deviation from the normal level of growth hormone (GH) in the blood circulation. GH or somatotropin is a peptide hormone that stimulates growth, cell reproduction, and cell regeneration. Its secretion from the pituitary is regulated by the neurosecretory nuclei of the hypothalamus, which can release Growth hormone-releasing hormone (GHRH or somatocrinin) and Growth hormone-inhibiting hormone (GHIH or somatostatin) into the hypophyseal portal venous blood surrounding the pituitary. GH is secreted in a pulsatile manner, which is one of the reasons why an isolated measurement of its blood concentration is not meaningful. []
Exact source: HP:0032367
